Set: layer 4 of PaS
Species: Mus musculus
Database: Enrichr library Allen Brain Atlas
Set type: genes expressed above or below the brain average in a brain structure
Resource: http://www.brain-map.org/

Up-regulated or higher (301):
Grp, Aacs, Abca3, Abca6, Abca8b, Dcc, Abhd14b, Acbd4, Adam17, Adck1, Adcy8, Adgra3, Agbl1, Agbl4, Ammecr1l, Anapc7, Angpt1, Apbb1, Arf4, Arg2, Arhgap26, Arl11, Arsb, Arx, Atf5,
Atp10a, Atp12a, Aurkb, Baiap2l2, Blnk, Bmp3, Bmp8a, Bnip3l, Brd9, Btf3l4, C14ORF159, C17ORF49, C20ORF195, C21ORF59, Cand2, Castor2, Cbln3, Ccdc86, Ccn1, Ccn2, Cd44, Cd6, Cdc14a, Cdc25b, Cdh2,
Cdh20, Cdrt4, Cercam, Cfap52, Chsy3, Cldn1, Cldn8, Clec1b, Cnnm3, Cobll1, Cox4i2, Cpt1c, Creb3, Crnkl1, Crx, Cryzl1, Csf3r, Ctsg, Cxcr4, Cytl1, Dbt, Ddx19a, Ddx25, Ddx27, Dgkk,
Dhrs1, Dhtkd1, Dkk3, Dnajb8, Dok3, Dok5, Dppa2, Dsc3, Dsg2, Dtwd1, Dtx1, Dus1l, Eci2, Edar, Eeig1, Efhd2, Eif2b4, Elf2, Entpd8, Epha5, Ess2, Exosc2, Exosc6, Faf2, Fam13c,
Fbf1, Fbln2, Fbxl3, Ferd3l, Fhip1b, FLJ22184, Fn1, Fndc3a, Foxp4, Gclc, Gmip, Gmpr2, Gng12, Gnpda1, Gosr1, Gpcpd1, Gpd2, Grem1, Grm2, Grm3, Grpr, Gtf2h4, Guk1, Gxylt2, Hdac5,
Helb, Hs6st3, Hsd17b6, Htr1a, Htt, Ift27, Igdcc3, Il1rapl2, Ilf2, Kctd2, Kdm2a, Khdrbs2, Khdrbs3, KIAA1804, Klf5, Klk7, Kpna3, L3mbtl3, Lhx2, LOC102723545, Lpcat3, Lrrc56, Ltn1, Macrod2, Map3k11,
Mcm7, Mdfic, Megf8, Memo1, Men1, Mios, Mkln1, Mov10l1, Mpdu1, Mrpl11, Mrpl37, Mrps31, Msh4, Myadm, Myo9b, Naa20, Necab1, Nkap, Nlrp6, Npl, Nr3c1, Nr4a2, Nras, Nrp1, Ntsr1,
Nudcd3, Os9, Osbpl11, P2ry6, Pabpn1l, Pacs1, Parp14, Pcdha1, Pcdhb12, Phrf1, Pitx2, Pkdrej, Pla2g15, Plaur, Plch1, Plekhn1, Plscr3, Podnl1, Pold1, Polr3c, Pop4, Ppid, Ppp4r3b, Prdx2, Prg2,
Prlhr, Prpf38a, Prss16, Psd3, Ptger4, Pth2r, Ptp4a2, Ptprh, Ptprk, Ptpru, Pwwp3b, Pxdn, Pxmp2, Rab20, Rbm26, Rce1, Rcsd1, Rgs18, Rgs3, Rhbdd3, Ripply2, Rph3al, Rundc3b, Ruvbl2, Rxfp1,
Rxrb, Samd7, Satb1, Scnn1a, Sdr39u1, Sec16a, Sh3gl3, Sinhcaf, Slc1a2, Slc1a5, Slc25a10, Slc25a44, Slc26a1, Slc30a7, Slc35b1, Slc8a1, Sprr1a, Sptlc1, St3gal1, Stard6, Taf9, Tafa2, Tbx4, Tceal5, Tcf4,
Terf2, Tex264, Tfpt, Thsd7b, Timm8b, Tinag, Tle4, Tmem100, Tmem33, Tmem38a, Tmem44, Tmem9, Tnfaip8l3, Tnnt3, Tnpo3, Top2b, Trak2, Trib2, Trim59, Trpc4ap, Trpc5, Trps1, Trpt1, Trpv6, Tslp,
Tut1, Ubiad1, Ubxn2b, Uncx, Ushbp1, Usp10, Vamp2, Vkorc1l1, Vps72, Wdsub1, Wfs1, Wwox, Xab2, Xkr7, Yju2, Ykt6, Yme1l1, Zbtb33, Zc3h14, Zfp112, Zfp512, Zfp593, Zfp655, ZNF717, ZNF729,
Zscan29

Down-regulated or lower (300):
Adamts10, Adgrf5, Adhfe1, Ahsg, Amy2b, Anapc1, Anxa9, Aplf, Apof, Arhgap36, Arpc2, Art3, Aspn, Atp11c, Avil, B4galnt2, C11ORF53, C14ORF119, C14ORF39, C15ORF26, C16ORF52, C16ORF54, C16ORF58, C16ORF72, C17ORF67,
C1ORF174, C20ORF141, C20ORF196, Cacna1c, Cav3, Ccdc146, Ccdc38, Ccdc51, Ccdc89, Ccl11, Cd14, Cdkal1, Cdkl1, Cdr2, Chaf1a, Chrm5, Chrna3, Chst7, Clca2, Cldn12, Clec14a, Clec4d, Col9a2, Colec11, Crebzf,
Cspp1, Cst8, Ctnnal1, Ctns, Ctsw, Cwc15, Cyb561d2, Cyp2e1, Cyth2, Dcaf10, Dclre1b, Derl3, Det1, Dffa, Dguok, Dhrs7c, Dlec1, Dnmt3b, Dtwd2, Dydc2, Dynlt5, Ebp, Efhc2, Ehd2, Eif6,
Eno4, Entpd2, Eri1, Erp27, Exoc6, Fam184a, Fastkd3, Fbp1, Fbxo36, Fbxo5, Fcamr, Fcgr2b, Fgf20, Fig4, Fpgs, Frrs1, Gkap1, Glb1l, Glp1r, Glyat, Gng7, Golgb1, Golph3l, Gp2, Gpat3,
Gpr183, Gpsm3, Gpx2, Grm6, Gstcd, H1f3, Hes3, Hydin, Ift122, Ift52, Ift70b, Il15ra, Il22ra1, Immt, Itga9, Itpkb, Kif26b, Klhl1, Klhl32, KRTAP13-2, Lancl3, Lars2, Lcn9, Ldlr, Lgsn,
Lipt2, Lmod2, LOC101929469, Lonp2, Lrp2bp, Lrrc8c, Mab21l2, Marchf3, Meox2, Mesd, Mettl21a, Mmel1, Mmp15, Ms4a7, Mttp, Musk, Mxd3, Mycbpap, Nanos1, Nat1, NAT6, Ndufaf1, Neurl3, Nfatc1, Nfatc2,
Nhsl1, Nlrp9b, Nos2, Nrg4, Nrip2, Nsun4, Nsun7, Nt5c1a, Nup93, Nxnl2, Oasl2, Oc90, Or10q1, Or2ag1, Or52b4, Ostc, Pafah2, Papln, Pappa2, Paqr5, Parn, Pcolce2, Pdcd2l, Pde3a, Pde6h,
Pdgfd, Pglyrp2, Pik3r4, Pkn2, Pknox1, Plaat1, Plce1, Pld5, Plscr5, Ppfia1, Ppih, Ppm1n, Ppp1r3f, Ppp4c, Ppp4r1, Ppy, Prc1, Prdm14, Prpsap2, Psmg2, Pstpip1, Ptbp2, Pttg1ip, Ptx4, Pym1,
Rab37, Rad50, Rasa4, Rasip1, Rassf8, Rassf9, Rbpj, Rcc1, Rfx6, Rgs9bp, Ric8b, Riok1, Rlbp1, Rnf152, Rrm2b, RSPH3, Rtp1, S1pr2, Samhd1, Sardh, Scaper, Scg2, Sft2d2, Shox2, Sigirr,
Slc18a2, Slc1a7, Slc23a3, Slc25a15, Slc25a25, Slc25a34, Slc30a10, Slc35a3, Slc5a8, Slc5a9, Slc6a4, Sncg, Sox15, Spag7, Spata22, Srebf1, Srsf11, Stk31, Sufu, Sulf1, Tada2a, Tafa4, Tapbp, Tas1r3, TAS2R16,
Tasp1, Tbc1d10c, Tcerg1l, Tchp, Teddm1a, Tex11, Tgds, Tjp3, Tmc4, Tmem238, Tmem67, Tmf1, Tmigd1, Tnfsf13b, Tnip3, Top3a, Trex1, Trim9, Trip11, Trnt1, Trpm1, Trpm3, Tssk4, Ttll12, Txndc8,
Txnrd3, Tyk2, Ube2q2, Ufsp1, Ung, Upp2, Usp42, Uts2, Vars1, Vasp, Vpreb3, Vwa5a, Wdfy4, Zbtb5, Zcchc17, Zcrb1, Zfand2b, Zfhx3, Zfp608, ZNF205, ZNF454, ZNF558, ZNF726, Zpbp, Zswim5
